Organism: Homo sapiens
Source: Probes & Drugs

Targets (31):
- ACHE (acetylcholinesterase (Yt blood group)): biochemical pActivity 4.54
- ADRA2B (adrenoceptor alpha 2B): biochemical pActivity 6.82
- SLC6A3 (solute carrier family 6 member 3): biochemical pActivity 4.88
- ADRA1A (adrenoceptor alpha 1A): antagonist; biochemical pActivity 8.52; cellular pActivity 6.0
- HTR1A (5-hydroxytryptamine receptor 1A): biochemical pActivity 5.21
- DRD1 (dopamine receptor D1): antagonist; biochemical pActivity 6.89
- CHRM3 (cholinergic receptor muscarinic 3): biochemical pActivity 4.75
- SLC6A4 (solute carrier family 6 member 4): biochemical pActivity 4.76
- HRH3 (histamine receptor H3): biochemical pActivity 4.86
- ADRA2C (adrenoceptor alpha 2C): biochemical pActivity 5.58
- OPRD1 (opioid receptor delta 1): biochemical pActivity 4.54
- HTR2A (5-hydroxytryptamine receptor 2A): cellular pActivity 5.24
- KCNH2 (potassium voltage-gated channel subfamily H member 2): biochemical pActivity 6.4
- DRD2 (dopamine receptor D2): antagonist; biochemical pActivity 7.68
- ADRA1B (adrenoceptor alpha 1B): antagonist
- CYP2D6 (cytochrome P450 family 2 subfamily D member 6 (gene/pseudogene)): biochemical pActivity 5.2
- HRH1 (histamine receptor H1): biochemical pActivity 6.48
- OPRM1 (opioid receptor mu 1): biochemical pActivity 4.94
- LMNA (lamin A/C): biochemical pActivity 8.35
- CYP1A2 (cytochrome P450 family 1 subfamily A member 2): biochemical pActivity 4.9
- SLC6A2 (solute carrier family 6 member 2): biochemical pActivity 4.78
- DRD4 (dopamine receptor D4): biochemical pActivity 7.28
- DRD3 (dopamine receptor D3): biochemical pActivity 8.02
- CHRM1 (cholinergic receptor muscarinic 1): biochemical pActivity 5.2
- PDE4D (phosphodiesterase 4D): biochemical pActivity 4.89
- TBXA2R (thromboxane A2 receptor): cellular pActivity 5.03
- ADRA2A (adrenoceptor alpha 2A): biochemical pActivity 5.85
- CYP3A4 (cytochrome P450 family 3 subfamily A member 4): biochemical pActivity 5.6
- HTR2C (5-hydroxytryptamine receptor 2C): biochemical pActivity 5.21
- PTGS1 (prostaglandin-endoperoxide synthase 1): biochemical pActivity 4.63
- CHRM2 (cholinergic receptor muscarinic 2): biochemical pActivity 5.58; cellular pActivity 4.92

Compound: THIOPROPERAZINE
